TG(20:3(5Z,8Z,11Z)/24:1(15Z)/22:2(13Z,16Z))
Homo sapiens, Harmonizome dataset HMDB Metabolites of Enzymes

Link: http://www.hmdb.ca/metabolites/HMDB51129
Set type: metabolite
Association: protein-metabolite associations by manual literature curation
Measurement: association by literature curation

Genes (34):
APOA1, APOA4, APOA5, APOB, APOC3, APOE, CD36, CEL, CES1, CETP, CPT1A, CPT1B, CPT2, DGAT1, DGAT2, LIPA, LIPC, LIPE, LIPF, LIPG, LPL, MGLL, MOGAT1, MOGAT2, MOGAT3,
MTTP, P4HB, PLB1, PNLIP, PNLIPRP1, PNLIPRP2, PNPLA3, PNPLA4, SLC27A1
